# MP_INCREASED_BONE_TRABECULAR_SPACING

Organism: Mus musculus
Source: MSigDB 2026.2.Mm, Mammalian Phenotype Ontology

increase in the amount of space between trabeculae in cancellous bone

Members (25):
Gt(ROSA)26Sor, Terc, Ciita, Ppib, Pls3, Itln1, Clec11a, Idh2, Gas5, Ano5, Slc39a14, Dpp3, Acbd5, Son, Tead3, Fgfr3, Bbln, Tmem18, Ifitm5, Notch2, Mecom, Tnfsf14, Runx2, Gna11, Col1a1

Exact source: MP:0013630
